Organism: Saccharomyces cerevisiae S288C
Source: Alliance of Genome Resources disease annotations
Evidence codes: IEA electronic annotation

Associated genes (2):
- GAT1 (Gat1p): implicated via orthology, IEA based on GATA4 (Hsa), Gata4 (Mmu)
- GZF3 (Gzf3p): implicated via orthology, IEA based on GATA4 (Hsa), Gata4 (Mmu)

Disease: atrial heart septal defect 2
An atrial heart septal defect type 2 that has material basis in heterozygous mutation in the GATA4 gene on chromosome 8p23.
Identifier: DOID:0110107
Synonyms: ASD2; Atrial Septal Defect 2
Parent terms: is a autosomal dominant disease; is a atrial heart septal defect
